Organism: Homo sapiens
Source: Harmonizome dataset HuBMAP ASCT+B Augmented with RNA-seq Coexpression
Set type: cell type
Association: gene-cell type associations from curated genetic association studies
Measurement: association by various assays and literature curation

Genes (7):
COL1A1, COL1A2, COL3A1, COL5A2, CTXND1, FNDC1, POSTN

Gene set: Brain_CT2_CA13 182
